Transcription factor: TCF3 (transcription factor 3)
Species: Homo sapiens
Database: ChEA3 tissue library, liver
Content: genes co-expressed with the factor in samples of this tissue

Co-expressed genes (300):
S100A2, IL2RA, PLAU, KLK5, NHSL3, AC069513.1, ZBED10P, CHST3, WNT10A, CTD-2105E13.6, LRRN1, ANXA11, LRRC61, GPRC5A, AGRN, PADI1, VGLL1, RPTN, MUC20, ST14, CACNG6, UBE2H, PTPN20CP, SCN5A, LAMB3,
DUSP4, OR10H1, MACC1, WNT7B, B3GNT3, RNF225, MUC20P1, RP11-726G23.11, MUC4, BCL9L, CCND1, DEFB103A, SPNS2, CTB-60B18.17, ATP2C2, SECTM1, EVPL, CTB-60B18.15, PGLYRP3, OR7E62P, CYSRT1, MUCL3, ECEL1P2, ADAM21P1, IGFL1,
LFNG, TMPRSS13, FTH1, NECTIN1, KLK12, SLC28A3, MGAT5, PRSS22, MT4, EPHX3, DEFB103B, C6orf15, GALNT3, SFN, SCGB1D1, RAB19, CELA3A, LRRC15, ZP3, SPRR1A, DAPK1, KLK14, ITGA6, TSPAN14, PADI6,
EEIG1, CABP7, AC009237.16, CSF1, NCEH1, SLC12A7, BARX2, KRTAP4-3, LARGE2, KRTAP9-3, NGB, TRAV18, CTC-518B2.8, WNT9A, QSOX1, PAX7, FGFBP1, KRTAP9-8, ESYT3, ZNF114, ARHGEF4, ITGA3, KCNS1, JAG2, OR7E149P,
TNNT2, CST6, KHSRPP1, SAPCD2, GPR87, PRSS29P, CTB-60B18.6, LIPH, SPRR4, RNF39, IFNL2, TGFA, HES5, ITPR3, CLIP4, NRARP, KLK9, SPRR2A, WFS1, CD2AP, REPIN1, BCL2L1, SLC60A1, RASAL1, ANKRD2,
SOX2, PLXNA1, PRSS41, IFNA8, C7orf57, SLURP1, TPRN, HLA-B, ADGRG1, SFTPA2, RP11-1223D19.6, GRIN1, F3, CRHR1, DOK7, LTB, ARB2BP, CLSTN1, CAPN1, MARK2, RP11-885L14.1, PCDH1, CCSER2, MAPK13, SPTSSB,
OR1Q1, TNFRSF21, INF2, ECEL1P1, TMPRSS11E, LINC00431, DMPK, RP11-465B22.3, JUP, TFAMP1, AC006262.11, DRC10, BNIP3P3, RNF223, USP54, TTLL10, ANKRD65, ZP1, ACTN4, OR7E96P, IFNL3, AC009237.17, AC009238.7, SGPL1, KRTAP9-9,
ADAM8, AC009237.11, GRB7, CICP19, IL23A, GHITM, UPK3B, DUSP7, GPRC5B, ZPLD1, RP11-10E6.1, OR4C6, PLEKHA7, LHFPL7, XXBAC-BPG248L24.10, GULP1, GPR39, SLC35F2, NCCRP1, RP11-757F18.3, BUB1B-PAK6, REEP3, DMBX1, RPS6KA4, MYH16,
SERPINB2, RP11-1023L17.2, PLEKHM1, HLA-A, CLDN4, AC009237.2, MROH6, LRWD1, KRT7, ATP6V1C2, PRSS2, EZR, AC009238.8, TTC9, CAMK2G, TACSTD2, CUZD1, RP11-515E23.1, RP11-529A4.4, CEACAMP8, TJP2, KRTAP9-4, SEC24C, WWC1, ADAM11,
TRPV3, CTBP2P6, MAL2, ADAM15, FOSL1, VDR, GSDMC, CROCCP5, LIMK1, TTC29, BAIAP2L1, B4GALT1, SH2D5, CGB5, IFNWP19, TGFB3, SIM2, RP11-365P13.6, OR7E99P, ZBBX, ADAP1, UPF1, CRCT1, RP11-290L1.6, PFKFB2,
KRTAP1-5, CIMIP1, HMGA1, NTN4, TGFBRAP1, CDCP1, STX19, FGD6, OSBPL3, OR1J2, CDC42BPG, FOXJ1, KRTAP9-2, IFNWP2, CEP170B, ITPRID2, CDK2AP2P2, RP11-114H23.3, MECOM, ZSWIM4, OR1J4, SLC45A4, ARSH, MYOF, USP17L14P,
PLEKHB2, AGAP1, LHB, FAM3C2P, LCE6A, SUN1, WDR38, RAB11FIP1, TAP2, ATP13A2, PRSS23, BMP8A, RP11-706C16.13, CDCA5, ELFN2, BMP8B, RP11-402P6.13, AMOTL2, TSPAN15, AL590763.16, TOR4A, ITGB8, PLCB3, C1orf116, GJC2
